Organism: Homo sapiens
Source: Harmonizome dataset TISSUES Text-mining Tissue Protein Expression Evidence Scores
Set type: tissue
Association: protein-tissue associations from automated text-mining of biomedical literature
Measurement: association by text-mining

Genes (394):
DNAJC22, GUSB, MNX1, PCK2, PCK1, PTGDR, PAPSS1, ADH4, MYB, WFDC13, ENTPD5, ACTBL2, RPL27, AGO1, AKTIP, ADH1A, CALM3, CALM2, CALM1, ALDH18A1, ADH1B, AXIN2, TOX, EIF3H, EIF3F,
CAT, MED25, H4C1, H4C12, H4C4, H4C5, H4C6, H4C2, H4C3, H4C14, H4C11, H4C9, H4C8, H4C15, H4C13, H4C16, SLC20A1, XPO5, ZNF830, DNAH8, ATN1, ZFP62, GNL1, UGP2, UXS1,
SPEG, RNASEH2A, NAA15, HPS4, VAX1, TUBA1A, SLC25A3, SOD2, NUDC, ASNS, NIN, COG7, LAX1, CLPB, FEN1, SS18L1, NACA, MOB1A, TRPC4AP, NTHL1, RCC2, DDB1, MGAM, SLC6A16, MDH2,
MDH1, PIN1, LSM4, RNASET2, SLC6A9, HSD17B12, SLC6A5, XPOT, FBLL1, STYX, TERF1, GLDC, HK1, C1D, GLUL, ASPG, FDFT1, SARM1, AGPS, SLC6A18, TANC2, NUCLEOLIN, CASD1, RPL27A, CHAF1A,
NAP1L1, PAOX, TUBA4A, RPS15A, ATP13A1, TMBIM6, CHMP1A, VTA1, SLC6A17, HAL, YWHAB, MKRN1, LARS1, RNF6, SLC6A12, IDH2, NPM1, SLC6A13, DUSP12, MAGT1, BARD1, CALR, SLC26A2, H3C6, POU2AF1,
GMDS, MT1B, RNMT, SNRK, ODC1, ZBTB25, MPG, H3C3, H3C10, EIF5A, H3C1, ELP2, ARL2, CMKLR1, HMX1, DBF4, STN1, UGDH, SLC15A4, KCNA1, CS, CSN1S1, SOD1, MUSTN1, FPGS,
EXOC7, AGL, BRD1, DNM1L, H2AC20, H2AC19, GSR, H2AC18, SOS2, OAF, SLC6A14, BPGM, SF1, SLK, PAPSS2, H3-3B, H3-3A, TUBA1C, PRR14, RPA2, GRIK2, TTL, DUSP8, ZFYVE1, RPS16,
ARG2, LAP3, RBMS2, CUL2, U2AF2, PRODH, ARF5, NLRX1, ADD3, H2AC14, H2AC7, ZMIZ1, H2AC12, H2AJ, ACO2, MACROH2A2, H2AC17, H2AB2, H2AB1, H2AZ2, ENO1, MTR, H2AC11, KLK15, PTPRM,
H2AC8, H2AC4, SUGP1, SLC6A20, PGM2, NYX, SEPTIN3, FIG4, SCP2, GSX1, MACROH2A1, ID1, CDK1, SLC6A15, PLAGL2, WDHD1, LCMT2, PKM, RFC3, H3-7, POU3F3, GANAB, GLRA2, CILK1, FMN1,
ADD2, ENTPD8, BBOX1, PNPT1, ATP11A, DECR1, RAB25, POTEI, SLC6A11, SCRT1, CDKN2A, YJU2B, GCAT, PLEKHB1, PEBP1, KDELR1, PIAS2, RPL22, IREB2, POLI, RBBP9, HMGA1, SLN, DDB2, SLC6A8,
MOB1B, VPS72, POLR2A, PISD, HAO2, SLC50A1, HAO1, ENTPD3, TECR, SPX, COPS2, NLN, ACP3, GZMK, RAP2B, RAB1B, IRX2-DT, SAR1A, ARF3, HMX2, RAN, GANC, RANBP2, SLC6A19, SLC25A16,
SLC25A18, XCL1, HSP90AA1, GALE, FANCB, POU3F2, SH2D3A, YARS1, KIN, UCK1, THRB, UCKL1, PTPA, SIX5, SUMO1, MT1A, BLVRA, AMER1, TMEM54, NDUFA1, KCNA6, CHIA, MYLK, NR1D1, GIPC1,
SDHAF2, UCK2, KHDRBS3, CCNB1, LOX, TYR, ATP6V0B, ATP6V0A2, COX5A, NR3C1, ABCA3, PRP4K, SLURP1, NADK, MAT2A, CLIP1, ETFA, TLK1, GSTA3, SELENBP1, GSTA4, GSTA2, ERCC4, ACO1, REEP5,
GSTA1, DICER1, MUTYH, MAP2K4, ASL, DNTT, TFAP2A, HVCN1, NSF, PIWIL1, FBXL20, RBSN, ATP5MC2, ATP5MC1, ARPP21, ATP5MC3, EN1, TNFRSF14, EDNRA, S1PR1, GAA, ADD1, DNASE1, SRSF1, PGAM2,
FKBPL, CAMKK2, MAT1A, PGAM1, PGD, ENTPD1, LGALS3BP, COASY, ASXL1, RAPGEF1, NMT1, PHGDH, NR1H3, ANXA2, ARF6, MSMB, MLXIPL, BACE1, SP7, RPTOR, G6PC1, PGM1, H1-8, KCNA4, FDPS,
MIR17, GOLPH3, UBE2S, GYPA, INA, GSTM1, FKBP4, NTSR1, XPO1, KLHL27, PTGER4, LAMA2, HNRNPDL, OPRL1, CCNA2, FTH1, MUC5B, DDC, UBE2H

Gene set: root tip
The root tip is the tip of the root and contains the root cap and the apical meristem -the actively growing region. (BRENDA Tissue and Enzyme Source Ontology, BTO_0001191)
